Organism: Danio rerio
Source: Gene Ontology annotations
Aspect: biological process
Evidence codes: ISS sequence or structural similarity

Genes annotated directly (3):
- selenok (selenoprotein K): involved in, ISS
- zdhhc16a (zDHHC palmitoyltransferase 16a): involved in, ISS
- zdhhc3a (zDHHC palmitoyltransferase 3a): involved in, ISS

Further genes annotated to more specific terms (8):
- zdhhc9 (zDHHC palmitoyltransferase 9)
- zdhhc12a (zDHHC palmitoyltransferase 12a)
- zdhhc12b (zDHHC palmitoyltransferase 12b)
- zdhhc21 (zDHHC palmitoyltransferase 21)
- zdhhc8b (zDHHC palmitoyltransferase 8b)
- zdhhc11 (zDHHC palmitoyltransferase 11)
- zdhhc7 (zDHHC palmitoyltransferase 7)
- zdhhc2 (zDHHC palmitoyltransferase 2)

GO term: protein palmitoylation
The covalent attachment of a palmitoyl group to a protein.
Identifier: GO:0018345
Synonyms: protein amino acid palmitoylation
Parent terms: is a protein lipidation; is a protein acylation
Child terms with annotated genes: peptidyl-L-cysteine S-palmitoylation (9)
